# plasma membrane raft

Organism: Homo sapiens
Source: Harmonizome dataset GO Cellular Component Annotations 2015
Set type: cellular component

A membrane raft that is part of the plasma membrane. (Gene Ontology, GO_0044853)

Genes (67):
ADCYAP1R1, AKAP6, ATP1A1, ATP1A2, ATP1B1, ATP1B3, ATP2B4, BMPR1A, BMPR2, CACNA1H, CAV1, CAV2, CAV3, CAVIN1, CAVIN2, CAVIN3, CDH13, CDH15, CLN3, DLC1, EFNA5, EHD2, EMP2, F2R, FASLG,
FLOT1, FLOT2, HCK, HDAC6, HMOX1, HTR2A, IGF1R, INSR, IRS1, JAK2, KCNA5, KCND2, KCNMA1, KIF18A, LIPE, LRP6, LRP8, MAPK1, MAPK3, MLC1, MYOF, NOS1AP, NOS3, P2RY12, PACSIN2,
PLVAP, PTCH1, PTGIS, PTGS2, RANGRF, SCARB1, SCN5A, SELE, SLC22A6, SLC2A1, SMO, SMPD2, SPRED1, SRC, TGFBR2, TRPC4, TSC2

Link: http://amigo.geneontology.org/amigo/term/GO:0044853
